microRNA set: NONMMUG038364
Species: Mus musculus
Database: miEAA, NPInter mature

microRNAs (3):
- mmu-miR-199b-5p
- mmu-miR-199a-5p
- mmu-miR-7670-3p
